Organism: Caenorhabditis elegans
Source: WormEnrichr library Anatomic Associations WormBase 2018
Set type: genes associated with an anatomical structure

Genes (9):
- ace-2 (Carboxylic ester hydrolase)
- bnc-1 (Basonuclin zinc finger protein homolog)
- cfi-1 (AT-rich interactive domain-containing protein cfi-1)
- cho-1 (High-affinity choline transporter 1)
- dbl-1 (Protein dbl-1)
- del-1 (Amiloride-sensitive sodium channel subunit alpha;Degenerin del-1)
- pag-3 (Zinc finger protein GFI1 homolog pag-3)
- unc-17 (Vesicular acetylcholine transporter unc-17)
- unc-6 (Netrin unc-6)

Gene set: VA5(WBbt:0004864)
